Gene list: CREST syndrome
Species: Homo sapiens
Database: Enrichr library Jensen DISEASES
Set type: genes associated with a disease
Resource: http://diseases.jensenlab.org/

Genes (9):
CENPA, CENPB, CENPC, CSF2RA, LBR, TMEM11, TOP1, TPPP2, UBTF
